# Fev (FEV transcription factor, ETS family member)

Organism: Mus musculus
Source: TransmiR v3, ChIP-seq

Level 1: binding at a predicted promoter (123):
- mmu-let-7c-1
- mmu-mir-101c
- mmu-mir-103-2
- mmu-mir-106b
- mmu-mir-1191a
- mmu-mir-1195
- mmu-mir-12187
- mmu-mir-12193
- mmu-mir-12202
- mmu-mir-12206
- mmu-mir-126a
- mmu-mir-128-1
- mmu-mir-1291
- mmu-mir-130a
- mmu-mir-132
- mmu-mir-135a-2
- mmu-mir-153
- mmu-mir-187
- mmu-mir-1893
- mmu-mir-191
- mmu-mir-192
- mmu-mir-1933
- mmu-mir-194-2
- mmu-mir-1942
- mmu-mir-1945
- mmu-mir-1946b
- mmu-mir-1955
- mmu-mir-1956
- mmu-mir-195a
- mmu-mir-1970c
- mmu-mir-204
- mmu-mir-208a
- mmu-mir-212
- mmu-mir-219a-1
- mmu-mir-21a
- mmu-mir-23b
- mmu-mir-24-1
- mmu-mir-25
- mmu-mir-26b
- mmu-mir-27b
- mmu-mir-2861
- mmu-mir-28a
- mmu-mir-3060
- mmu-mir-3062
- mmu-mir-3063
- mmu-mir-3083b
- mmu-mir-3097
- mmu-mir-30c-1
- mmu-mir-30e
- mmu-mir-326
- mmu-mir-330
- mmu-mir-3474
- mmu-mir-350
- mmu-mir-3535
- mmu-mir-3569
- mmu-mir-3960
- mmu-mir-425
- mmu-mir-486a
- mmu-mir-497a
- mmu-mir-497b
- mmu-mir-499
- mmu-mir-5098
- mmu-mir-5103
- mmu-mir-5112
- mmu-mir-5113
- mmu-mir-5119
- mmu-mir-5129
- mmu-mir-5134
- mmu-mir-5136
- mmu-mir-5615-1
- mmu-mir-5615-2
- mmu-mir-5620
- mmu-mir-5627
- mmu-mir-6236
- mmu-mir-6899
- mmu-mir-6903
- mmu-mir-6912
- mmu-mir-6916
- mmu-mir-6921
- mmu-mir-6922
- mmu-mir-6926
- mmu-mir-6929
- mmu-mir-6932
- mmu-mir-6935
- mmu-mir-6947
- mmu-mir-6951
- mmu-mir-6958
- mmu-mir-6965
- mmu-mir-6977
- mmu-mir-6992
- mmu-mir-6993
- mmu-mir-6994
- mmu-mir-6997
- mmu-mir-7003
- mmu-mir-7006
- mmu-mir-7007
- mmu-mir-7036b
- mmu-mir-7051
- mmu-mir-7053
- mmu-mir-7054
- mmu-mir-7060
- mmu-mir-7065
- mmu-mir-7085
- mmu-mir-7091
- mmu-mir-7093
- mmu-mir-7115
- mmu-mir-713
- mmu-mir-7212
- mmu-mir-7227
- mmu-mir-7653
- mmu-mir-7658
- mmu-mir-7673
- mmu-mir-7688
- mmu-mir-7a-2
- mmu-mir-7b
- mmu-mir-8107
- mmu-mir-8114
- mmu-mir-8120
- mmu-mir-9-2
- mmu-mir-92b
- mmu-mir-93
- mmu-mir-9769
- mmu-mir-99a

Level 2: binding at a promoter supported by high-throughput data (160):
mmu-mir-7008, mmu-mir-219c, mmu-mir-678, mmu-mir-719, mmu-mir-7084, mmu-mir-6936, mmu-mir-1839, mmu-mir-6968, mmu-mir-6956, mmu-mir-7650, mmu-mir-671, mmu-mir-30d, mmu-mir-185, mmu-mir-697, mmu-mir-3098, mmu-mir-7670, mmu-mir-6418, mmu-mir-877, mmu-mir-8102, mmu-mir-7002, mmu-mir-207, mmu-mir-3620, mmu-mir-7116, mmu-mir-8118, mmu-mir-181b-1,
mmu-mir-1967, mmu-mir-7224, mmu-mir-5619, mmu-mir-7069, mmu-mir-8098, mmu-mir-15b, mmu-mir-664, mmu-mir-1934, mmu-mir-140, mmu-mir-1951, mmu-mir-16-2, mmu-mir-692-1, mmu-mir-7064, mmu-mir-3091, mmu-mir-872, mmu-mir-761, mmu-mir-7038, mmu-mir-3084-1, mmu-mir-6933, mmu-mir-3082, mmu-mir-7647, mmu-mir-6400, mmu-mir-6942, mmu-mir-7672, mmu-mir-3112,
mmu-mir-546, mmu-mir-1950, mmu-mir-101b, mmu-mir-7030, mmu-mir-598, mmu-mir-3473g, mmu-mir-146a, mmu-mir-7663, mmu-mir-6976, mmu-mir-3064, mmu-mir-3572, mmu-mir-6964, mmu-mir-5625, mmu-mir-103-1, mmu-mir-7026, mmu-mir-3103, mmu-mir-1929, mmu-mir-3057, mmu-mir-219b, mmu-mir-1958, mmu-mir-6998, mmu-mir-7079, mmu-mir-8106, mmu-mir-7024, mmu-mir-181a-1,
mmu-mir-6345, mmu-mir-6359, mmu-mir-702, mmu-mir-423, mmu-mir-5124a, mmu-mir-6970, mmu-mir-6955, mmu-mir-7034, mmu-mir-3088, mmu-mir-6910, mmu-mir-7070, mmu-mir-7068, mmu-mir-6975, mmu-mir-6898, mmu-mir-6984, mmu-mir-7059, mmu-mir-3473e, mmu-mir-6399, mmu-mir-6967-1, mmu-mir-7052, mmu-mir-7081, mmu-mir-6911, mmu-mir-704, mmu-mir-3076, mmu-mir-5114,
mmu-mir-7027, mmu-mir-6902, mmu-mir-7082, mmu-mir-7674, mmu-mir-6897, mmu-mir-6946, mmu-mir-686, mmu-mir-8092, mmu-mir-26a-2, mmu-mir-6979, mmu-mir-320, mmu-mir-1b, mmu-mir-6987, mmu-mir-7235, mmu-mir-6971, mmu-mir-6516, mmu-mir-7219, mmu-mir-3473d, mmu-mir-7067, mmu-mir-6948, mmu-mir-7021, mmu-mir-3101, mmu-mir-6541, mmu-mir-6931, mmu-mir-3094,
mmu-mir-8094, mmu-mir-6952, mmu-mir-7029, mmu-mir-6335, mmu-mir-6988, mmu-mir-1896, mmu-mir-7648, mmu-mir-1894, mmu-mir-1964, mmu-mir-1198, mmu-mir-7037, mmu-mir-7015, mmu-mir-6913, mmu-mir-6900, mmu-mir-186, mmu-mir-3068, mmu-mir-1192, mmu-mir-7075, mmu-mir-693, mmu-mir-3066, mmu-mir-6967-2, mmu-mir-361, mmu-mir-8103, mmu-mir-7675, mmu-mir-7682,
mmu-mir-6407, mmu-mir-7074, mmu-mir-6907, mmu-mir-1843b, mmu-mir-707, mmu-mir-6539, mmu-mir-7031, mmu-mir-3069, mmu-mir-3084-2, mmu-mir-301a
